Organism: Xenopus tropicalis
Source: Alliance of Genome Resources disease annotations
Evidence codes: IEA electronic annotation

Associated genes (1):
- des (desmin, gene 1): implicated via orthology, IEA based on DES (Hsa), Des (Mmu)

Disease: dilated cardiomyopathy 1I
A dilated cardiomyopathy that has material basis in mutation in the DES gene on chromosome 2q35.
Identifier: DOID:0110431
Synonyms: CMD1I
Parent terms: is a monogenic disease; is a dilated cardiomyopathy
